# MP:0006341 small first pharyngeal arch

Organism: Mus musculus
Source: Enrichr library MGI Mammalian Phenotype 2017
Set type: genes associated with a phenotype

Genes (10):
Adam10, Akap13, Aldh1a2, Aph1a, Efnb2, Foxo1, Itgb1, Kcnh2, Mapk7, Tcof1
